nuclear ubiquitin ligase complex (GO:0000152)
Mus musculus, miEAA, GO Annotations indirect mature

microRNAs (1):
- mmu-miR-34a-5p
